# piribedil

Organism: Homo sapiens
Source: DSigDB
Evidence: PubChem bioassay activity

Targets (7):
- CYP1A2 (cytochrome P450 family 1 subfamily A member 2)
- CYP2C19 (cytochrome P450 family 2 subfamily C member 19): Potency 0.631 uM; Potency 1.9953 uM
- CYP2D6 (cytochrome P450 family 2 subfamily D member 6 (gene/pseudogene)): Potency 0.1995 uM; Potency 1.0 uM
- CYP3A4 (cytochrome P450 family 3 subfamily A member 4): Potency 3.1623 uM; Potency 10.0 uM
- DRD3 (dopamine receptor D3)
- HTR1A (5-hydroxytryptamine receptor 1A)
- HTR2B (5-hydroxytryptamine receptor 2B)
